BL6443 (CCNT2)
Homo sapiens, Harmonizome dataset NURSA Protein Complexes

Set type: protein complex
Association: protein-protein complex associations by identification of protein in complex recovered using IP-MS
Measurement: protein complex by immuno-precipitation followed by mass spectrometry

Genes (249):
AARS1, ACTB, ACTC1, ACTG2, ACTL6A, ACTN4, AFF1, AFF4, AHNAK, ALDOA, ANLN, API5, ARHGDIA, ATF7, B3GLCT, BARD1, C4B, CAND1, CCAR1, CCAR2, CCDC18, CCNT1, CCNT2, CCT2, CCT3,
CCT4, CCT5, CCT6A, CCT7, CCT8, CDC42BPA, CDC42BPB, CDC42EP4, CDK9, CFL1, CHD7, CHD8, CKAP5, CLASP1, CLASP2, CLIC1, CNOT1, CTNND1, CUL1, CUL4A, DDB1, DDIT4, DDX17, DDX39A, DDX3Y,
DDX46, DDX5, DDX52, DHX9, DIAPH3, DKKL1, DNM2, DSP, DYNC1H1, DYNLL2, EEF1A1, EEF1A2, EEF1G, EEF2, EIF2S1, EIF4A1, EIF4A2, EIF4A3, ENO1, EXOSC6, EZR, FASN, FAT1, FBXO11, FGR,
FIP1L1, FUBP1, GAPDH, GATAD2A, GATAD2B, GPHN, GPI, GTF2I, GTF2IRD1, GTF3C1, H2BC10, HCFC1, HDAC1, HDAC2, HDLBP, HELLS, HEXIM1, HIP1R, HNRNPA1, HNRNPA2B1, HNRNPAB, HNRNPD, HNRNPF, HNRNPK, HNRNPM,
HNRNPU, HSP90AA1, HSP90AB1, HSP90B1, HSPA1B, HSPA1L, HSPA2, HSPA4, HSPA4L, HSPA5, HSPA6, HSPA8, HSPB1, HSPD1, IPO7, IQGAP1, KANK2, KDM1A, KHSRP, KIF21A, KIF21B, KIF23, KIF2C, KLHL26, KPNA2,
LARP7, LDHA, LDHB, LMNA, MAD1L1, MATR3, MLH1, MSANTD2, MSH2, MYH9, NDRG1, NELFB, NFIA, NFRKB, NIBAN2, NONO, NUMA1, NUP54, PARP1, PCBP1, PCBP2, PDCD10, PDCD6, PDXDC1, PEBP1,
PFN1, PGK1, PHGDH, PKM, PLIN3, POLDIP3, PPIA, PPIB, PPP1CB, PRDX1, PRDX6, PRKDC, PRPF8, PSMB3, PTBP1, PTBP2, PUF60, RACGAP1, RAD50, RAN, RANGAP1, RAVER1, RBBP4, RBBP5, RBBP7,
RBM39, RCOR1, RFC1, RFC2, RGPD3, RIF1, RPA2, RPL11, RPLP0, RPRD1B, RPRD2, RPS27A, RTCB, RUVBL1, RUVBL2, S100P, SAR1A, SEPTIN2, SEPTIN7, SEPTIN9, SET, SF3A1, SFPQ, SIN3A, SKP1,
SMARCA1, SMARCA4, SMARCC2, SMARCE1, SMC1A, SMC3, SND1, SNRNP200, SNRPN, SOD1, STIP1, SYMPK, TAF15, TAGLN3, TARDBP, TBL1XR1, TCOF1, TCP1, TKT, TOP2A, TOP2B, TOR1AIP2, TP53BP1, TPI1, TPR,
TPX2, TRIM28, TRIP13, TTF2, TUBA1B, TUBA1C, TUBA3E, TUBA4A, TUBB, TUBB2A, TUBB4B, TUBB6, U2AF1, UBA1, UBA5, UBR4, VIM, WAPL, WDR5, WIZ, WRNIP1, XRCC6, YWHAB, YWHAZ
